Organism: Mus musculus
Source: DoRothEA, low-confidence levels D and E
Confidence scale: A (highest, curated) to E (lowest, predicted from motifs or co-expression)

Confidence E, positive mode of regulation (415):
Cyld, Add3, Myl4, Dmap1, Sgk2, Or4c104, Stard13, Myct1, Cd22, Or4c120, Mtus1, Ago1, Tafa1, Krtap29-1, Kcnd2, Cldn34a, Rmi1, Steap1, Nlrc3, Atraid, Rab11fip5, Map3k19, Plvap, Gbp2, Or1q1,
Magi3, Krt80, Dnajc6, Mpdz, Elmo2, Utp6, Rnls, D16Ertd472e, Gale, Nol4, Itgae, Arpc4, Trp53rkb, Epas1, Zfhx2, Lyrm7, Ice2, Ppme1, Trdmt1, Fxn, Tmem230, Nbl1, Tasor, Cep85l, Serpinb9c,
Apol6, Clrn3, Myo16, Ift43, Lrrc8d, Pcsk2, Zfp365, Bltp1, Prxl2c, Tgs1, R3hdm2, Chlsn, Zfyve26, Sec14l1, Plagl1, Eif2b1, Adh7, Arhgef3, Zc3h14, Atp2b3, Myo3a, Flt1, Ncor1, Ncam1, Hsh2d,
Noxo1, Gabarap, Cfap61, Nek10, Or5v1, Bbs2, Ston2, Pde5a, Syt16, Phf21a, Ccl8, Cldn34c2, Ccdc88c, Adgrg3, Prr5l, Or10h5, Ankrd11, Slc35e2, Foxr2, Senp1, Taok2, Dnah8, Cc2d2b, Dlgap1, Mpv17,
Mospd2, Iqsec2, Or4c117, Mylk4, Elp1, Aadac, Auts2, Tada2a, H1f1, Taok1, Spidr, Foxd4, Aatk, Sort1, Cryzl1, Smim9, Tnrc6b, Rasef, Ghr, Tent5a, Fam228b, Or4c15, Bspry, Lnx1, Tspan8,
Rasgrf1, Ggt1, Aldh8a1, Slc15a5, Mep1b, Cdr2l, Cldn34b3, Mthfsl, Exoc4, Atxn2l, Lipc, Gbp2b, Bod1l, Clrn1, Slc6a11, Or4c116, Gucy2f, Chd9, Rnf125, Notch2, Plekhm1, Or52a5, Vstm5, Fat3, Ercc5,
Anxa2, C9orf72, Smarca2, Krtap5-2, S1pr2, Dpy19l3, Sec31a, Wdr90, Gabra2, 4930447C04Rik, Furin, Aqp7, Or4c114, Or4c121, Znrf4, Ttll3, Or4c115, Pth, Gyg1, Or10h1, Ahcyl1, Or4c111, Usp11, Cacna1a, Ccdc6,
Fam135a, Serpinb9d, Or4c112, S100pbp, Cab39l, Mlip, Mybbp1a, Pum1, Mtmr1, Serpinb9g, Ccdc30, Or4c103, Spata20, Hp, Or4c122, Oma1, Nfs1, Zc3h18, Fmn1, H3f3b, Mrrf, Lig4, Celf2, Or4c110, Osbpl10,
Ocln, Serpinb9h, Decr1, Mogs, Gprc6a, Wdr81, Ugp2, Set, Zc3h7a, Ptk2, Mepe, Rims1, Phkg1, Zhx3, Src, Epx, Dnajb7, Baat, Or5a1, Or4c29, Wdr1, Kcnip4, Or4c118, Gdf5, St3gal5,
B3gnt4, Or4c15b, Rhebl1, Or4c124, Dctn6, Cldn34b1, Bcas1, Ucp2, Eif4g2, Sdhaf3, Cntnap4, Galnt14, Rpgr, Cldn34c4, Sipa1l1, Cabcoco1, Eya2, Hnrnpc, Znhit2, Amtn, Glg1, Atad2b, Med19, Yipf4, Cyp4x1,
Serpinb9b, Ndufaf5, Vpreb3, Btd, Or5v1b, Cfap70, Oscar, Or4c109, Mroh8, Mtmr10, Ap3s2, Noc4l, Serpinb9e, Tdrd3, Snx12, Dnah11, Sec23a, Fyco1, Timp2, Gtse1, Rp1l1, Slc6a2, Radx, Tyrp1, Srsf3,
Nalcn, Dab1, Lsm12, Serpinb2, Tsga10, Mcc, Trp53rka, Igsf1, Nup210l, Cdh17, Tas2r137, Or4c107, Ccdc157, Tnfrsf8, Cldn34c1, Ak3, Itgb1, Insm2, Prmt8, Serpinb9f, Or4c119, Zfp770, Mlxipl, Or4c113, Scoc,
Dennd3, Csmd3, Cacna1c, Coq8b, Elf2, Pick1, Or4f7, Mtss1, Reck, Slc16a3, Phactr2, Abcg8, Erbb3, Sesn1, Pde8a, Calb1, Rpusd2, Drgx, Taok3, Mthfs, Ndrg4, Hnrnpk, Cldn34d, Fbxl7, Ptn,
Slc25a27, Psme4, Wdfy4, Col27a1, Mitf, Apba2, Ccpg1, Ttc39a, Or4c108, Nadk2, Senp6, Hpd, Lcorl, Smad1, Bivm, Cldn34b4, Wdr3, Ca1, Krtap4-16, Ralgapb, Serpinb9, Shoc2, Tnfsf15, Cldn34b2, Cry2,
Ddx39a, Tmem91, Lpar4, Slc41a3, Ncoa7, Tjp1, Insig2, Idh3a, Angpt2, Lum, Eny2, Rttn, Dock9, Nucb2, Ccm2l, Plekho2, Zc3h12c, Kctd16, Dhh, Vps13c, Nup43, Ncf1, Rbm25, Hesx1, Ipo13,
Vps13a, Prdm11, Dpp10, Csad, Zxdc, Slc19a1, Tmem263, Tshr, Pcdh18, Epb41, Synpr, Or52a5b, Or10h1b, Zbtb7b, Nod2, C1qtnf7, Rpgrip1l, 2510039O18Rik, Fkbp15, Polr2k, Ccl12, Clec4n, Slc5a10, Tpd52, Tgfbr1,
Pdgfra, Sfmbt2, Col4a6, Atmin, Ccdc62, Tomm70a, Dst, Donson, Snrk, Pik3c2a, Vapb, Hhla1, Gjb3, Tgfbr3l, Klrg2

Transcription factor: Isl2 (insulin related protein 2 (islet 2))
